RHOBTB3
Homo sapiens, miEAA, NPInter mature

microRNAs (25):
hsa-miR-626, hsa-miR-1260b, hsa-miR-143-3p, hsa-miR-1260a, hsa-miR-570-3p, hsa-miR-4458, hsa-miR-3174, hsa-miR-1226-3p, hsa-miR-4500, hsa-miR-1200, hsa-miR-488-3p, hsa-miR-3163, hsa-miR-548k, hsa-miR-196b-3p, hsa-miR-1224-3p, hsa-miR-24-2-5p, hsa-miR-519e-3p, hsa-miR-3142, hsa-miR-142-3p, hsa-miR-6088, hsa-miR-342-3p, hsa-miR-561-3p, hsa-miR-4280, hsa-miR-548l, hsa-miR-377-3p
